Organism: Homo sapiens
Source: Harmonizome dataset NURSA Protein-Protein Interactions
Set type: interacting protein
Association: protein-protein associations by co-occurrence of proteins in complexes recovered using IP-MS
Measurement: protein complex by immuno-precipitation followed by mass spectrometry

Genes (4):
- RPL27A (ribosomal protein L27a)
- RPL30 (ribosomal protein L30)
- RPL35 (ribosomal protein L35)
- RPS24 (ribosomal protein S24)

Set: RPL23
ribosomal protein L23. Ribosomes, the organelles that catalyze protein synthesis, consist of a small 40S subunit and a large 60S subunit. Together these subunits are composed of 4 RNA species and approximately 80 structurally distinct proteins. This gene encodes a ribosomal protein that is a component of the 60S subunit. The protein belongs to the L14P family of ribosomal proteins. It is located in the cytoplasm. This gene has been referred to as rpL17 because the encoded protein shares amino acid identity with ribosomal protein L17 from Saccharomyces cerevisiae; however, its official symbol is RPL23. As is typical for genes encoding ribosomal proteins, there are multiple processed pseudogenes of this gene dispersed through the genome. [provided by RefSeq, Jul 2008] (NCBI Entrez Gene Database, 9349)
Link: http://www.ncbi.nlm.nih.gov/gene/9349
